# negative regulation of mitochondrial calcium ion concentration

Organism: Bos taurus
Source: Gene Ontology annotations
Aspect: biological process
Evidence codes: IBA biological aspect of ancestor; IEA electronic annotation; ISS sequence or structural similarity

Any process that decreases the concentration of calcium ions in mitochondria.

Genes annotated directly (2):
- FATE1 (fetal and adult testis expressed 1): involved in, IBA
- LETM1 (leucine zipper and EF-hand containing transmembrane protein 1): involved in, IEA; ISS

Identifier: GO:0051562
Synonyms: mitochondrial calcium ion concentration reduction; reduction of calcium ion concentration in mitochondria; reduction of calcium ion concentration in mitochondrion; reduction of mitochondrial calcium ion concentration
Parent terms: is a mitochondrial calcium ion homeostasis
